Organism: Homo sapiens
Source: Harmonizome dataset Pathway Commons Protein-Protein Interactions
Set type: interacting protein
Association: protein-protein associations from low-throughput or high-throughput protein-protein interaction data
Measurement: association by data aggregation

Genes (28):
UBC HLA-B HSP90AB1 MCAM PDIA6 ACTB DNM1 TUBA4A MCC NT5E PRNP SPRTN ANXA2 NRF1 ITGB1 HNRNPA1 FN1 P4HB LGALS1 SUMO2 CAV1 ITGA3 NEO1 REL YWHAZ
CDK2 KRT1 RAP1A

Set: CLIC4
chloride intracellular channel 4. Chloride channels are a diverse group of proteins that regulate fundamental cellular processes including stabilization of cell membrane potential, transepithelial transport, maintenance of intracellular pH, and regulation of cell volume. Chloride intracellular channel 4 (CLIC4) protein, encoded by the CLIC4 gene, is a member of the p64 family; the gene is expressed in many tissues and exhibits a intracellular vesicular pattern in Panc-1 cells (pancreatic cancer cells). [provided by RefSeq, Jul 2008] (NCBI Entrez Gene Database, 25932)
Link: http://www.ncbi.nlm.nih.gov/gene/25932
